Organism: Homo sapiens
Source: Rat Genome Database disease ontology annotations
Evidence codes: EXP inferred from experiment; IAGP association of genotype and phenotype

Genes annotated directly (3):
- POLG (DNA polymerase gamma, catalytic subunit): EXP from CTD; IAGP from ClinVar; IAGP from OMIM; 26 more
- POLGARF (POLG alternative reading frame): IAGP from ClinVar PMID:25741868
- TWNK (twinkle mtDNA helicase): IAGP from ClinVar PMID:11431692

Disease: autosomal dominant progressive external ophthalmoplegia 1
A chronic progressive external ophthalmoplegia that has material basis in heterozygous mutation in the POLG gene on chromosome 15q26.1.
Identifier: DOID:0111521
Synonyms: PEOA1; progressive external ophthalmoplegia with mitochondrial DNA deletions, autosomal dominant, 1
Parent terms: is a autosomal dominant disease; is a chronic progressive external ophthalmoplegia
